Organism: Aspergillus nidulans FGSC A4
Source: Gene Ontology annotations
Aspect: molecular function
Evidence codes: IBA biological aspect of ancestor; IDA direct assay; IMP mutant phenotype

Genes annotated directly (3):
- ANIA_10172 (putative mitochondrial 2-oxodicarboxylate carrier protein): enables, IBA
- ANIA_06118 (dicarboxylic amino acid permease agtA): enables, IDA PMID:19168757; IDA PMID:4590000; IMP PMID:19168757
- ANIA_08785 (citrin): enables, IBA

GO term: L-aspartate transmembrane transporter activity
Enables the transfer of L-aspartate from one side of a membrane to the other. L-aspartate is the anion derived from aspartic acid.
Identifier: GO:0015183
Parent terms: is a acidic amino acid transmembrane transporter activity; is a L-amino acid transmembrane transporter activity; is a C4-dicarboxylate transmembrane transporter activity
